adipose
Homo sapiens, Harmonizome dataset Phosphosite Textmining Biological Term Annotations

Set type: biological term
Association: protein-biological term associations by occurrence of biological term in abstracts of publications describing phosphosite on protein
Measurement: association by text-mining

Genes (59):
- NOS3 (nitric oxide synthase 3)
- PRKACA (protein kinase cAMP-activated catalytic subunit alpha)
- PNPLA2 (patatin like domain 2, triacylglycerol lipase)
- PRL (prolactin)
- ADRB2 (adrenoceptor beta 2)
- IRS1 (insulin receptor substrate 1)
- DDIT3 (DNA damage inducible transcript 3)
- ACACB (acetyl-CoA carboxylase beta)
- PLIN1 (perilipin 1)
- PTPN6 (protein tyrosine phosphatase non-receptor type 6)
- STXBP3 (syntaxin binding protein 3)
- STAT5B (signal transducer and activator of transcription 5B)
- PRKAA1 (protein kinase AMP-activated catalytic subunit alpha 1)
- SRC (SRC proto-oncogene, non-receptor tyrosine kinase)
- CREB1 (cAMP responsive element binding protein 1)
- MAPK9 (mitogen-activated protein kinase 9)
- ACACA (acetyl-CoA carboxylase alpha)
- SH2B2 (SH2B adaptor protein 2)
- BCKDHA (branched chain keto acid dehydrogenase E1 subunit alpha)
- GSK3B (glycogen synthase kinase 3 beta)
- MAPK3 (mitogen-activated protein kinase 3)
- ELK1 (ETS transcription factor ELK1)
- SREBF1 (sterol regulatory element binding transcription factor 1)
- RPS6KB1 (ribosomal protein S6 kinase B1)
- CEBPA (CCAAT enhancer binding protein alpha)
- PTK2B (protein tyrosine kinase 2 beta)
- MTOR (mechanistic target of rapamycin kinase)
- CDK5 (cyclin dependent kinase 5)
- PPARG (peroxisome proliferator activated receptor gamma)
- TBC1D1 (TBC1 domain family member 1)
- STAT5A (signal transducer and activator of transcription 5A)
- PRKAA2 (protein kinase AMP-activated catalytic subunit alpha 2)
- GSK3A (glycogen synthase kinase 3 alpha)
- CRTC2 (CREB regulated transcription coactivator 2)
- MAPK8 (mitogen-activated protein kinase 8)
- GAP43 (growth associated protein 43)
- TBC1D4 (TBC1 domain family member 4)
- CAVIN1 (caveolae associated protein 1)
- LEPR (leptin receptor)
- PDPK1 (3-phosphoinositide dependent protein kinase 1)
- TSC2 (TSC complex subunit 2)
- INSR (insulin receptor)
- RPS6 (ribosomal protein S6)
- PRKCZ (protein kinase C zeta)
- PTPN1 (protein tyrosine phosphatase non-receptor type 1)
- UCP1 (uncoupling protein 1)
- LIPE (lipase E, hormone sensitive type)
- MAPK1 (mitogen-activated protein kinase 1)
- EIF4EBP1 (eukaryotic translation initiation factor 4E binding protein 1)
- PDHA1 (pyruvate dehydrogenase E1 subunit alpha 1)
- STK11 (serine/threonine kinase 11)
- FOXO3 (forkhead box O3)
- PRKAB1 (protein kinase AMP-activated non-catalytic subunit beta 1)
- PRKCD (protein kinase C delta)
- MAPK14 (mitogen-activated protein kinase 14)
- AKT1 (AKT serine/threonine kinase 1)
- PCNA (proliferating cell nuclear antigen)
- IKBKB (inhibitor of nuclear factor kappa B kinase subunit beta)
- EIF2S1 (eukaryotic translation initiation factor 2 subunit alpha)
